Set: PAR4-mediated thrombin signaling events
Species: Homo sapiens
Database: Harmonizome dataset PID Pathways
Link: http://public.ndexbio.org/#/network/c3b87da1-6194-11e5-8ac5-06603eb7f303
Set type: pathway
Association: protein-pathway associations from curated pathways
Measurement: association by literature curation

Genes (15):
F2, F2RL2, F2RL3, GNA11, GNA13, GNA14, GNA15, GNAQ, GNB1, GNG2, MYL2, PLCB2, RHOA, ROCK1, ROCK2
